Organism: Mus musculus
Source: miEAA, miRWalk GO mature

microRNAs (18):
mmu-miR-15a-5p mmu-miR-16-5p mmu-miR-181a-1-3p mmu-miR-181a-5p mmu-miR-195a-5p mmu-miR-210-3p mmu-miR-24-3p mmu-miR-26a-5p mmu-miR-30e-5p mmu-miR-324-3p mmu-miR-340-5p mmu-miR-34a-5p mmu-miR-34b-5p mmu-miR-34c-5p mmu-miR-449a-5p mmu-miR-497a-5p mmu-miR-503-5p mmu-miR-9-5p

microRNA set: GO0045636 positive regulation of melanocyte differentiation
